HPO Gene-Disease Associations
Organism: Homo sapiens
Source: Harmonizome
Phenotype-causing gene mutations of human phenotypes from disease knowledgebases

BUB1B (hypodysplasia of the corpus callosum)
CHST3, FLNA, MYH7, SCN5A (tricuspid regurgitation; A tricuspid valve disease that is characterized by failure of the heart's tricuspid valve to close properly during systole. As a result, with each heart beat, blood is pumped out from the right side of the heart in the opposite direction to normal. (Human Disease Ontology, DOID_4080))
TGFB3 (bilateral coxa valga; The presence of bilateral coxa_valga. (Human Phenotype Ontology, HP_0010665))
BSND, CLCNKA, CLCNKB, SARS2 (hypochloremic metabolic alkalosis)
BLM, FERMT1, UBE2A (spotty hypopigmentation)
RBBP8 (few cafe-au-lait spots; The presence of two to five cafe-au-lait macules. (Human Phenotype Ontology, HP_0007429))
BTK, CTLA4, HGD, HLA-DPB1, PRTN3, PTPN22 (prostatitis; Infiltration of inflammatory cells into the parenchyma of PROSTATE. The subtypes are classified by their varied laboratory analysis, clinical presentation and response to treatment. (Experimental Factor Ontology, EFO_0003830))
FOXP2 (oromotor apraxia)
SLC3A1, SLC7A9 (cystinuria; An amino acid metabolic disorder that involves the formation of cystine stones in the kidneys, ureter, and bladder. (Human Disease Ontology, DOID_9266))
MMP13 (flared, irregular rib ends)
DLAT, PNKD, PRRT2, SLC2A1 (paroxysmal dystonia; A form of dystonia characterized by episodes of dystonia (often hemidystonia or generalized) lasting from minutes to hours. There are no dystonic symptoms between episodes. (Human Phenotype Ontology, HP_0002268))
MEN1 (esophagitis)
CYBA, CYBB, GPI, NCF1, NCF2 (impaired neutrophil bactericidal activity; A reduction in the ability of neutrophils to kill bacteria. (Human Phenotype Ontology, HP_0011993))
GBA2, KIF5A, RTN2, SLC52A3, SPG11, SPART (knee clonus; .Clonus is an involuntary tendon reflex that causes repeated flexion and extension of the foot. Knee clonus can be tested by rapidly pushing the patella towards the toes. (Human Phenotype Ontology, HP_0011449))
MMP2 (interphalangeal joint erosions)
VAX1 (abnormality of pineal morphology; A structural abnormality of the pineal gland. (Human Phenotype Ontology, HP_0012681))
HCRT (hypnopompic hallucinations)
NF1 (tibial pseudoarthrosis; Pseudarthrosis, or false joint of the tibia is the result of a developmental failure in the tibia progressing to spontaneous fracture and subsequent fibrous nonunion. The fracture is rarely present at birth but commonly develops during the first 18 months of life. (Human Phenotype Ontology, HP_0009736))
GPR143, MITF, PAX3, PRPF8 (hypopigmented fundi)
RPGR, SH3BP2 (macular scarring)
CSPP1, INVS, REN, SARS2, TCTN2 (hyperechogenic kidneys; An increase in amplitude of waves returned in ultrasonography of the kidney, which is generally displayed as increased brightness of the signal. (Human Phenotype Ontology, HP_0004719))
CREBBP, HYLS1, PHGDH, SALL1 (bifid uterus; The presence of a bifid uterus. (Human Phenotype Ontology, HP_0000136))
MYL3, PDGFRA, SP110 (endocardial fibrosis)
ELP1, NTRK1 (neuropathic arthropathy)
TGFB2 (joint hyperflexibility)
FRAS1, FREM2, GRIP1, PORCN (cleft ala nasi; The presence of a notch in the margin of the ala nasi. (Human Phenotype Ontology, HP_0003191))
MPZ (tonic pupil; An abnormality of the pupillary light reaction characterized by a marked slowing of the light reaction of usually just one pupil. The pupil tends to be relatively dilated, and there is reduced accommodation. (Human Phenotype Ontology, HP_0012074))
MGP (cartilaginous ossification of nose)
MMP2 (thin metacarpal cortices)
CACNA1S, SCN4A (episodic flaccid weakness; Recurrent episodes of muscle flaccidity, a type of paralysis in which a muscle becomes soft and yields to passive stretching. (Human Phenotype Ontology, HP_0003752))
